Set: High bone mass osteogenesis imperfecta ORPHA:314029
Species: Homo sapiens
Database: Enrichr library Orphanet Augmented 2021
Set type: genes associated with a disease
Resource: http://www.orphadata.org/

Genes (101):
PXDN, BGN, DCN, CCN4, SSC5D, PDGFRB, PTPN21, COL1A2, THBS2, HTRA1, PHLDB1, NID2, COL6A2, PRRX1, COL5A1, SVEP1, FKBP10, COL6A1, MXRA8, FAP, TPM2, CCN1, CSPG4, FKBP9, COL4A1,
SULF1, NNMT, ADAMTS12, LUM, LOXL2, THY1, LMOD1, FBLIM1, MRGPRF, LOXL1, FBN1, LAMB1, COL5A2, LAMB2, ADAMTSL1, SERPINH1, MXRA5, MMP2, GJA1, COL16A1, LTBP2, LRRC15, C1QTNF5, EFEMP2, COL12A1,
FN1, FNDC1, MFAP4, DDR2, COL6A3, EDNRA, MRC2, C1S, CXCL12, KIRREL1, TIMP3, COL3A1, ANGPTL2, BMP1, SRPX2, TAGLN, IGFBP5, ANTXR1, POSTN, MMP14, MFAP2, GPX8, COL1A1, FSTL1, SNAI2,
OLFML3, COL4A2, HSPG2, PARVA, PCOLCE, CCN2, CCDC80, FAM114A1, TNC, ADAMTS2, MEDAG, CDH11, NFATC4, LOX, FIBIN, C1R, CPZ, PCDH18, SYDE1, FLNC, ISLR, DENND2B, CAVIN1, SRPX, RHBDF1,
EHD2
